histone H3-K27 demethylation (GO:0071557)
Mus musculus, miEAA, GO Annotations indirect mature

microRNAs (23):
- mmu-miR-138-5p
- mmu-miR-466o-3p
- mmu-miR-466b-3p
- mmu-miR-466p-3p
- mmu-miR-541-5p
- mmu-miR-467g
- mmu-miR-15a-5p
- mmu-miR-466e-3p
- mmu-miR-466m-3p
- mmu-miR-297b-3p
- mmu-miR-669m-3p
- mmu-miR-466n-3p
- mmu-miR-148a-3p
- mmu-miR-185-5p
- mmu-miR-1b-5p
- mmu-miR-467f
- mmu-miR-466a-3p
- mmu-miR-466d-3p
- mmu-miR-669f-3p
- mmu-miR-339-5p
- mmu-miR-466c-3p
- mmu-miR-758-3p
- mmu-miR-466f-3p
